GO term: U2AF complex
Species: Macaca mulatta
Database: Gene Ontology annotations
Description: A heterodimeric protein complex consisting of conserved large and small U2AF subunits that contributes to spliceosomal RNA splicing by binding to consensus sequences at the 3' splice site. U2AF is required to stabilize the association of the U2 snRNP with the branch point.
Identifier: GO:0089701
Synonyms: U2 accessory factor; U2AF
Parent terms: is a nuclear protein-containing complex
Aspect: cellular component
Evidence codes: IBA biological aspect of ancestor; IEA electronic annotation

Genes annotated directly (2):
- SRP19 (signal recognition particle 19): part of, IEA; IBA
- SF1 (splicing factor 1): part of, IEA

Genes annotated directly: part of, IBA; IEA (4):
U2AF1, U2AF1L4, ZRSR2, U2AF2
